MYC CH12LX MM9
Mus musculus (genes given as human orthologs), ChEA3, ENCODE ChIP-seq library

Content: genes bound by the factor in one ENCODE ChIP-seq experiment

Putative targets (1714):
AAAS, AACS, AAMDC, AARS1, AASDH, AASDHPPT, AATF, ABCA1, ABCB6, ABCB8, ABCC4, ABCC5, ABCF1, ABCF2, ABHD14B, ABHD16A, ABHD6, ACAA2, ACAD8, ACADM, ACADS, ACADSB, ACAT1, ACAT2, ACBD3,
ACO1, ACOX1, ACTL6A, ACTR6, ACY1, ACYP1, ADAM3A, ADAMTS17, ADAT3, ADCK1, ADD3, ADHFE1, ADK, ADPGK, ADPRM, ADSL, AEN, AFG2A, AFG2B, AGK, AHCY, AHSA1, AIMP1, AIMP2, AK4,
AKAP1, AKT2, ALDH16A1, ALDH2, ALG11, ALG13, ALG8, ALKBH3, ALKBH6, ALPK1, AMACR, AMZ2, ANAPC5, ANGPTL4, ANK3, ANKLE1, ANKRA2, ANKRD12, ANLN, ANP32E, AP1S3, AP2M1, AP2S1, AP4E1, AP4S1,
AP5S1, AP5Z1, APBB3, APEX1, APEX2, APH1A, APLF, APOO, APPBP2, AQP11, ARAF, ARB2A, ARFGAP1, ARFGAP2, ARHGAP1, ARHGAP11A, ARHGAP19, ARHGAP30, ARHGAP45, ARID5A, ARL16, ARL5C, ARL6IP1, ARMC10, ARMC7,
ARMC8, ARPC1A, ARPC3, ARRB2, ARRDC2, ARSK, ARV1, ASB13, ASB6, ASCC2, ASCL4, ASNSD1, ASPH, ASRGL1, ATAD1, ATAD5, ATF5, ATF6, ATF6B, ATF7, ATG16L1, ATG16L2, ATG4B, ATG5, ATOX1,
ATP2A3, ATP5F1D, ATP5MC3, ATP6AP1, ATP6V0B, ATPAF2, ATPSCKMT, ATRAID, ATRIP, ATXN10, AURKAIP1, AURKB, B3GALT4, B4GALT6, BAG4, BAG6, BCAP31, BCAR3, BCAS2, BCCIP, BCL2L1, BCL2L11, BCL2L12, BCLAF1, BDH2,
BHLHA15, BHLHE40, BHLHE41, BIRC5, BLM, BLMH, BLOC1S4, BLOC1S6, BLVRA, BLVRB, BMS1, BOLA1, BOLA3, BRCA2, BRD8, BRF2, BRMS1L, BSCL2, BSG, BST2, BTAF1, BTG2, BTLA, BTN2A2, BUB1B,
BUB3, BUD31, BZW2, C12orf57, C1GALT1C1, C1RL, CAGE1, CALM2, CALR3, CALU, CAMLG, CARD11, CASP1, CASP2, CASP8, CASP8AP2, CBX1, CCDC126, CCDC15, CCDC22, CCDC57, CCDC61, CCDC62, CCDC85B, CCDC9,
CCND2, CCNF, CCNJ, CCNK, CCNQP1, CCNT2, CCR10, CCS, CCT2, CCT8, CD164, CD19, CD2, CD274, CD2BP2, CD300LF, CD52, CD68, CD70, CD79A, CDC20, CDC26, CDC42, CDC5L, CDC73,
CDCA4, CDCA7, CDCA8, CDIP1, CDK1, CDK2, CDK5RAP1, CDK5RAP3, CDKN1A, CEACAM1, CENPE, CENPI, CENPL, CENPN, CENPS, CENPW, CERS2, CFP, CHAF1B, CHCHD1, CHEK1, CHEK2, CHIT1, CHMP2A, CHST12,
CHSY1, CIAO3, CIAPIN1, CILK1, CIMAP3, CINP, CISD1, CIZ1, CKAP2L, CKS1B, CLCN7, CLEC2D, CLK3, CLN5, CLSPN, CLUH, CMC1, CMSS1, CMTR2, CNIH4, CNPY2, CNR2, COA4, COA5, COASY,
COIL, COLGALT1, COMMD10, COMMD2, COMMD5, COMMD7, COMMD9, COPE, COPG1, COPS5, COPS6, COPS8, COQ10B, COQ9, COX10, COX14, COX5A, COX6C, COX8A, CPSF1, CRBN, CRCP, CREB3, CREG1, CRIM1,
CRTC1, CRYZ, CS, CSAD, CSDE1, CSF1, CSNK1D, CSNK1G3, CSNK2B, CSRP1, CSTB, CSTF1, CSTF2, CSTF3, CTH, CTNNBL1, CTSA, CTSC, CTSZ, CTU1, CTU2, CUL5, CUL7, CUTA, CWC22,
CWC27, CXCR5, CYB5D2, CYB5R1, CYCS, CYP20A1, DAGLB, DAND5, DAPK3, DARS2, DAXX, DBT, DCAF12, DCAF17, DCAF4, DCAF8, DCAKD, DCLRE1B, DCLRE1C, DCP2, DCTN6, DCTPP1, DCXR, DDB1, DDX10,
DDX24, DDX3Y, DDX41, DDX42, DDX47, DDX5, DDX50, DDX52, DDX54, DDX56, DENND4B, DENND6B, DEPTOR, DERL2, DFFB, DHCR24, DHDH, DHFR, DHPS, DHRS1, DHRS7, DHX15, DHX33, DHX34, DHX35,
DHX37, DHX8, DIO1, DIS3, DIS3L2, DLG1, DLGAP5, DLK2, DMAC2, DMAC2L, DMTF1, DNA2, DNAJC1, DNAJC17, DNAJC30, DNAJC4, DNAJC5, DNASE1L1, DNTTIP2, DOCK2, DOCK4, DOHH, DOLK, DPF3, DPH2,
DPH7, DPM1, DPM2, DPP3, DPP7, DPP8, DPP9, DRG1, DRG2, DROSHA, DSCC1, DSTN, DTL, DTWD2, DTX3L, DUS1L, DUSP1, DUSP12, DUSP18, DUSP23, DVL2, DXO, DYNC2I2, DYNLRB1, E2F6,
E4F1, EAF1, EAF2, EBI3, ECH1, ECHDC2, ECHDC3, ECT2, ECT2L, EDEM2, EEF1AKMT1, EEF2K, EEFSEC, EFHD2, EHD2, EHD3, EID2B, EIF1AX, EIF2AK2, EIF2B4, EIF2B5, EIF2D, EIF2S1, EIF3B, EIF3C,
EIF3E, EIF3G, EIF3H, EIF3I, EIF3L, EIF3M, EIF4ENIF1, EIF4G3, ELAC2, ELF3, ELMOD3, ELP1, ELP2, ELP3, ELP6, EMC10, EMC6, EMD, EME1, ENGASE, ENO4, ENTPD6, ENTR1, EP400, EPS15L1,
ERAP1, ERCC3, ERCC4, ERCC6, ERCC6L, ERCC6L2, ERCC8, ESCO1, ESPL1, ESS2, ETFB, EWSR1, EXD2, EXOC5, EXOSC1, EXOSC4, EXOSC5, EXOSC7, EXTL2, EZR, FAHD2A, FAM120B, FAM43A, FAM53B, FANCD2,
FANCI, FARS2, FARSB, FASTK, FASTKD4, FAU, FBL, FBXL12, FBXL18, FBXL20, FBXL6, FBXL9P, FBXO22, FBXO47, FBXO48, FBXO8, FBXO9, FCF1, FCRL5, FDX2, FEN1, FES, FGD3, FGFBP3, FGFR1OP2,
FGFRL1, FIGNL1, FIZ1, FKBP14, FKBP3, FKBP4, FLCN, FLNB, FMR1, FNBP4, FNTA, FOXO3, FOXRED1, FTO, FTSJ3, FUBP1, FUNDC2, FUZ, G2E3, G6PC3, GAA, GABPA, GABPB2, GADD45GIP1, GALK1,
GANAB, GAPDH, GATD1, GCAT, GCSH, GDPGP1, GEMIN7, GET1, GFI1, GGCT, GGNBP1, GID4, GIMAP7, GLB1, GLMN, GLO1, GLOD4, GLUL, GLYR1, GMNN, GNAS-AS1, GNB1L, GNE, GNL2, GNPDA1,
GNPTG, GNS, GOLGA1, GOLGA3, GOLGA5, GOLGB1, GOLT1B, GON4L, GORASP1, GOSR2, GPAA1, GPANK1, GPD1L, GPN2, GPN3, GPR132, GPR19, GPX6, GRAP, GRK5, GRPEL2, GRWD1, GSDMD, GSS, GSTO1,
GSTP1, GTF2A1, GTF2A1L, GTF2F2, GTF2H4, GTF2H5, GTF2IRD2, GTSE1, GUK1, GYPC, H2AC21, H2AX, H3C8, H4C11, HACE1, HARBI1, HARS1, HARS2, HAUS2, HAUS4, HAUS6, HAUS8, HAX1, HCFC1R1, HCLS1,
HDAC10, HDHD2, HDLBP, HEATR1, HEATR3, HEMK1, HEPACAM2, HERPUD2, HEXD, HGS, HIBADH, HINT1, HINT3, HIRA, HLF, HLTF, HM13, HMBS, HMGB2, HMGN5, HMX2, HNRNPA1, HNRNPD, HNRNPH1, HNRNPUL2,
HPDL, HPRT1, HPS6, HSD17B7, HSD17B8, HSF1, HSP90AB1, HSPA14, HSPA4, HSPA9, HSPBAP1, HSPBP1, HTT, HUWE1, HYAL2, HYI, HYLS1, IBA57, IBTK, ICE2, IDH2, IDH3A, IDH3B, IDS, IFT80,
IGBP1, IGFBP2, IGHMBP2, IK, IKBKG, IKZF5, IL15, IL2RG, ILF3, IMMT, IMP4, IMPDH2, INF2, ING3, INO80C, INPP5D, INPP5K, INSYN2B, INTS13, INTS3, INTS4, INTS5, INTS6L, IPO9, IQGAP3,
IRAK1BP1, IRAK2, IRF1, IRF2, IRF2BPL, IRF3, IRF8, IRF9, IRGC, IRGQ, ISG20L2, ISYNA1, ITGB2, ITGB3BP, ITPRIPL1, IZUMO4, JMJD6, JMJD8, JPT1, JPX, JRK, JTB, JUNB, KAT2A, KAT7,
KBTBD3, KBTBD8, KCNAB3, KCNK10, KCTD11, KDM5D, KIF18B, KIF20A, KIF2C, KLHDC3, KLHDC4, KLHL11, KLHL21, KMT5A, KPNA2, KRTCAP2, KTI12, KXD1, KYAT1, KYAT3, L2HGDH, LAMTOR1, LAMTOR4, LARP4B, LARS1,
LARS2, LAX1, LCMT2, LDB1, LENG8, LGR4, LHPP, LIAS, LIG3, LIN52, LIN9, LIPG, LPAR2, LRRC32, LRRC57, LRRC59, LRRK1, LRTOMT, LSG1, LSM10, LSM11, LSM12, LSM3, LSM7, LTA,
LTV1, LXN, LY75, LY9, LY96, LYRM1, LYRM4, LZTR1, M6PR, MACROD1, MAD2L1, MAGOH, MAK16, MALSU1, MAN2C1, MANBAL, MAP2K6, MAP2K7, MAPK6, MAPK8IP3, MARS2, MBD1, MBOAT7, MC1R, MCFD2,
MCM3AP, MCM6, MCM7, MCMBP, MCRS1, MDC1, MDN1, ME2, MECR, MED18, MED21, MEF2A, MEF2D, MEPCE, MESD, METTL18, METTL23, METTL25, METTL4, METTL5, METTL6, MFSD2A, MICU2, MID1IP1, MIEF1,
MIEF2, MILR1, MIMS1, MIPEP, MIR19A, MIS18BP1, MLST8, MMGT1, MNS1, MOB1A, MOB3C, MOCS3, MOSPD3, MPEG1, MPHOSPH10, MPLKIP, MPP1, MRE11, MRFAP1, MRI1, MRM3, MRPL12, MRPL13, MRPL15, MRPL16,
MRPL2, MRPL21, MRPL27, MRPL28, MRPL34, MRPL35, MRPL37, MRPL38, MRPL4, MRPL40, MRPL44, MRPL47, MRPL52, MRPL58, MRPS10, MRPS16, MRPS17, MRPS2, MRPS27, MRPS28, MRPS30, MRPS33, MRPS35, MRS2, MRTO4,
MSH3, MSL3, MSTO1, MT1A, MTA2, MTBP, MTCH1, MTFMT, MTFP1, MTFR1L, MTHFD1L, MTMR6, MTPAP, MTRR, MTSS1, MUTYH, MVB12B, MYD88, MYG1, MYL12A, MYNN, MYO9B, MYSM1, N4BP2L2, N4BP3,
NAA10, NAA15, NAA38, NAF1, NAGLU, NAT10, NBEAL2, NCBP2, NCDN, NCEH1, NCOA4, NDUFA1, NDUFA10, NDUFA2, NDUFA5, NDUFA7, NDUFAF3, NDUFAF4, NDUFAF5, NDUFB2, NDUFB6, NDUFC2, NDUFS6, NDUFV2, NDUFV3,
NECAP1, NEDD9, NEIL2, NEK1, NEK9, NELFB, NELFCD, NELFE, NEMF, NEMP2, NEU1, NF2, NFATC2, NFKB2, NFS1, NFX1, NHP2, NIN, NKIRAS1, NLRX1, NME3, NME6, NMI, NOA1, NOC4L,
NOL11, NOL6, NOM1, NOMO1, NONO, NOP2, NOP58, NOP9, NPAT, NPM3, NPRL2, NRDE2, NRP2, NSFL1C, NSL1, NSUN3, NT5C, NTHL1, NTMT1, NTPCR, NUBP1, NUBP2, NUCKS1, NUDCD3, NUDT1,
NUDT13, NUDT16L1, NUDT8, NUP107, NUP133, NUP155, NUP160, NUP188, NUP210, NUP37, NUP43, NUP85, NUP88, NUP93, NUPR2, NUTF2, NVL, NXT1, OGG1, OGT, ORC1, ORC2, ORC5, ORC6, OSGEP,
OSM, OST4, OTUD6B, OXSM, P2RY12, P2RY2, P4HA2, PABIR2, PACC1, PAF1, PAFAH2, PAICS, PAN2, PANK1, PANX1, PARP1, PARP2, PARPBP, PARS2, PBDC1, PBK, PCBD2, PCGF5, PCGF6, PCNA,
PCNX3, PCYT2, PDCD2, PDCD5, PDCD7, PDF, PDP2, PDXK, PDZD11, PEBP1, PELP1, PEPD, PER1, PER2, PES1, PEX11B, PEX19, PEX2, PEX3, PEX6, PEX7, PFDN2, PFKP, PHB1, PHC3,
PHF8, PHPT1, PHRF1, PHTF1, PICK1, PIF1, PIGC, PIGK, PIGL, PIGM, PIGQ, PIGV, PIK3C3, PIP4P2, PIP5K1C, PISD, PITHD1, PITPNB, PKD1, PLA2G12A, PLA2G4A, PLGRKT, PLIN2, PLK1, PLK4,
PLOD3, PLSCR3, PMM2, PMPCA, PMS1, PMS2, PNKD, PNN, PNO1, PNPLA3, POC5, POFUT4, POLB, POLD2, POLDIP2, POLE3, POLE4, POLR1A, POLR1E, POLR1F, POLR1H, POLR1HASP, POLR2F, POLR2G, POLR2H,
POLR2I, POLR2K, POLR2L, POLR3B, POLR3C, POLR3D, POLR3G, POLR3H, POLR3K, POLRMT, POMP, POP1, POP7, PPA1, PPA2, PPAT, PPCDC, PPDPF, PPIA, PPIB, PPIE, PPIL1, PPIL2, PPIL3, PPM1B,
PPM1G, PPM1K, PPP1R37, PPP1R7, PPP2R2A, PQBP1, PRADC1, PRDX1, PRELID1, PRELID3B, PRIM1, PRIMPOL, PRKAB2, PRKDC, PRKRIP1, PRKX, PRMT1, PRMT5, PRMT7, PRODH, PROSER2, PROX2, PRPF31, PRPF4, PRPF40A,
PRPF6, PRPF8, PRPS2, PRR11, PRR14L, PSENEN, PSMA2, PSMA4, PSMA5, PSMA6, PSMB1, PSMB4, PSMB9, PSMC3, PSMD10, PSMD9, PSME1, PSME2, PSME3, PSME3IP1, PSMF1, PTBP1, PTCD2, PTDSS2, PTGES2,
PTPA, PTPN2, PTPRS, PTRH1, PTRH2, PTRHD1, PUM1, PUS3, PUSL1, PWP2, PYCR1, PYURF, QTGAL, QTRT2, R3HCC1, RAB10, RAB11B, RAB11FIP1, RAB20, RAB24, RAB31, RAB3D, RABAC1, RABEP2, RABEPK,
RABIF, RAC2, RAD18, RAD50, RAD51B, RAD51C, RAD9A, RAD9B, RAI1, RALY, RANBP1, RANBP3, RANGAP1, RAPGEF6, RASAL1, RASAL2, RBM14, RBM15, RBM18, RBM22, RBM26, RBM27, RBM28, RBM3, RBM43,
RBM47, RBM8A, RBMX2, RBSN, RCL1, RDH13, RECQL5, RENBP, RETSAT, REXO4, RFC1, RFC4, RGCC, RGS14, RGS19, RGS9, RHEBL1, RHOA, RHOB, RIDA, RING1, RIOK1, RMDN3, RMI1, RMI2,
RNASEH2A, RNASEH2C, RNF13, RNF138, RNF41, RNF8, RNFT1, RNH1, RNMT, RNPEP, RNPS1, ROMO1, RPAIN, RPAP2, RPF1, RPL10, RPL13, RPL14, RPL15, RPL18A, RPL22L1, RPL28, RPL30, RPL37, RPL41,
RPL7, RPL9, RPLP1, RPPH1, RPRD1B, RPS11, RPS13, RPS25, RPS27A, RPS28, RPS3A, RPTOR, RPUSD1, RPUSD2, RPUSD4, RRN3, RRP12, RRP36, RRP7A, RRP9, RRS1, RSAD1, RSBN1, RSL24D1, RSRC1,
RSRC2, RSU1, RUMY1, RUVBL1, RUVBL2, RWDD1, S100A11, SAE1, SAFB2, SAMM50, SAP30BP, SAPCD2, SASH3, SCAF1, SCAMP4, SCAND1, SCAP, SCNM1, SCO2, SCPEP1, SCRIB, SDR39U1, SEC11C, SEC16B, SEC23B,
SEC24A, SEC61A1, SEC63, SECISBP2, SELPLG, SENP3, SENP5, SEPHS2, SERAC1, SERF2, SETD4, SETD6, SF3B1, SF3B2, SF3B3, SF3B5, SFT2D2, SFXN2, SGF29, SGPP1, SH2B2, SH2D2A, SH3TC1, SHCBP1L, SIRAL1,
SIVA1, SKIC3, SKIC8, SKIDA1, SLAMF8, SLAMF9, SLC10A3, SLC16A1, SLC16A13, SLC1A5, SLC25A14, SLC25A26, SLC25A33, SLC25A43, SLC25A5, SLC25A53, SLC26A2, SLC2A1, SLC30A7, SLC31A2, SLC33A1, SLC35A4, SLC35A5, SLC35E2A, SLC35F2,
SLC37A1, SLC38A12, SLC38A9, SLC39A8, SLC41A1, SLC50A1, SLC5A6, SLC61A1, SLC66A1, SLC6A6, SLC71A1, SLC75A1, SLC7A3, SLC7A6OS, SLC9A5, SLC9A8, SLC9B2, SLF2, SLPI, SMARCB1, SMARCE1, SMPDL3B, SMU1, SMYD3, SNAPC5,
SNAPIN, SNORA61, SNORD100, SNORD42B, SNORD43, SNORD47, SNORD58B, SNRPB, SNRPD2, SNRPG, SNUPN, SNW1, SNX1, SNX12, SNX17, SNX18, SNX8, SOCS4, SPG11, SPI1, SPRYD4, SPSB1, SREK1IP1, SRM, SRPRB,
SSBP1, ST6GALNAC4, STARD5, STARD6, STAT6, STIL, STRIP1, STT3A, SUGP2, SUMO1, SUN2, SURF1, SURF6, SUSD1, SUV39H2, SWI5, SYNJ2BP, TACC3, TAF1, TAF10, TAF1C, TAF8, TALDO1, TAP1, TAPBP,
TARBP2, TASP1, TATDN3, TAX1BP3, TBC1D15, TBC1D25, TBC1D5, TBCCD1, TBCD, TBCK, TCAM1P, TCEA2, TCEAL9, TCF12, TCF19, TCF4, TCOF1, TCP1, TCTA, TDRD3, TEC, TEFM, TERT, TEX10, TEX22,
TFCP2, TFPT, TGIF2, TGS1, THADA, THAP4, THAP7, THEM4, THG1L, THOC3, THOC5, THOC6, THRAP3, THUMPD1, THYN1, TIAL1, TICRR, TIMCC, TIMM17A, TIMM17B, TIMM44, TIMM50, TIMM8B, TIMM9, TIMMDC1,
TLN1, TM7SF2, TM9SF1, TM9SF4, TMA16, TMBIM1, TMCO1, TMCO4, TMCO6, TMED5, TMED9, TMEM101, TMEM107, TMEM11, TMEM147, TMEM14C, TMEM161B, TMEM183A, TMEM186, TMEM208, TMEM223, TMEM230, TMEM234, TMEM242, TMEM245,
TMEM68, TMEM87B, TMPPE, TMSB10, TMX1, TNFSF13B, TNFSF14, TNFSF9, TNIP2, TNNI2, TNRC6C, TOE1, TOGARAM1, TOMM34, TOMM40L, TOMM7, TOMM70, TONSL, TPR, TPRA1, TPRN, TPT1, TPX2, TRAF5, TRAIP,
TRAP1, TREML2, TRIM27, TRIM33, TRIM35, TRIM37, TRIM39, TRIM68, TRIT1, TRMT1, TRMT2A, TRMT6, TRMT61B, TRMU, TRPC4AP, TRPM4, TSACC, TSEN2, TSEN34, TSFM, TSHZ1, TSNAX, TSPAN4, TSPAN5, TSPYL3,
TSR1, TSR3, TSSC4, TTC21A, TTC32, TTC33, TTC5, TTC9C, TTF2, TTK, TTLL12, TTLL9, TUBB4B, TUBD1, TUBG1, TUBG2, TUBGCP2, TUBGCP6, TUT1, TWNK, TXLNG, TXNRD2, U2AF1, U2AF1L4, UAP1L1,
UBA52, UBA6, UBAC1, UBALD1, UBAP2, UBE2C, UBE2M, UBE3C, UBQLN4, UBXN11, UCP2, UGGT1, UHRF1, ULK3, UNC50, UQCC2, UQCC5, UQCR10, UQCR11, UQCRB, UQCRC1, UQCRQ, URGCP, UROS, USP16,
USP40, USP5, UTP11, UTP14A, UTP15, UTP23, UTP6, VCPKMT, VDAC1, VMA12, VPREB3, VPS11, VPS13C, VPS16, VPS18, VPS33A, VPS50, VPS51, VPS53, VWA1, WARS1, WAS, WDR18, WDR24, WDR25,
WDR27, WDR3, WDR33, WDR45B, WDR5, WDR55, WDR5B, WDR62, WDR73, WDR75, WDR77, WDR90, WHR1, XKR5, XKR8, XPC, XPO5, XPOT, XRCC3, XRCC5, XRN2, YAE1, YJU2, YLPM1, YTHDF1,
YTHDF2, YTHDF3, YWHAG, ZBED3, ZBTB32, ZBTB33, ZBTB43, ZBTB45, ZBTB48, ZBTB9, ZC3H18, ZCCHC2, ZCCHC7, ZCWPW1, ZDHHC13, ZDHHC17, ZDHHC3, ZDHHC4, ZFAND2A, ZFAT, ZFP41, ZFP90, ZFR, ZFYVE16, ZFYVE19,
ZGPAT, ZHX1, ZMYM6, ZMYND11, ZMYND12, ZMYND19, ZNF148, ZNF18, ZNF394, ZNHIT6, ZNRD2, ZPBP, ZXDC, ZZZ3
